# GO0014850 response to muscle activity

Organism: Mus musculus
Source: miEAA, miRWalk GO mature

microRNAs (2):
- mmu-miR-696
- mmu-miR-324-3p
